etazolate
Homo sapiens, DSigDB

Evidence: PubChem bioassay activity

Targets (4):
- CYP1A2 (cytochrome P450 family 1 subfamily A member 2)
- CYP3A4 (cytochrome P450 family 3 subfamily A member 4): Potency 12.5893 uM; Potency 15.8489 uM
- EHMT2 (euchromatic histone lysine methyltransferase 2): Potency 29.9349 uM
- PDE4B (phosphodiesterase 4B)
